Monoacylglycerol lipase ABHD6 (ABHD6)
Therapeutic Target Database, patented-recorded target

Gene: ABHD6
Synonyms: Abhydrolase domain-containing protein 6; 2-arachidonoylglycerol hydrolase
Class: Carboxylic ester hydrolase
EC number: EC 3.1.1.23
Function: Lipase that preferentially hydrolysis medium-chain saturated monoacylglycerols including 2-arachidonoylglycerol. Through 2-arachidonoylglycerol degradation may regulate endocannabinoid signaling pathways. Also has a lysophosphatidyl lipase activity with a preference for lysophosphatidylglycerol among other lysophospholipids. Also able to degrade bis(monoacylglycero)phosphate (BMP) and constitutes the major enzyme for BMP catabolism. BMP, also known as lysobisphosphatidic acid, is enriched in late endosomes and lysosomes and plays a key role in the formation of intraluminal vesicles and in lipid sorting.

Drugs by highest clinical status
Patented: Piperazine carbamic compound 4 (inhibitor); PMID29053063-Compound-11c (inhibitor); Piperazine carbamic compound 5 (inhibitor); PMID29053063-Compound-11d (inhibitor); Piperazine carbamic compound 1 (inhibitor); Piperazine carbamic compound 2 (inhibitor); Pyrazole derivative 82 (inhibitor); Pyrazole derivative 81 (inhibitor); Pyrazole derivative 80 (inhibitor)
